Squamous epithelial cells in Stomach
Homo sapiens, Enrichr library Descartes Cell Types and Tissue 2021

Set type: marker genes of a cell type
Resource: https://descartes.brotmanbaty.org/bbi/human-gene-expression-during-development/

Genes (72):
JMJD7 GJB3 TCN1 KRT15 TMEM40 PCP4L1 PKP1 KRT5 APOBEC3A TFAP2B S100A9 SERPINB5 S100A2 SPINK5 CALML3 NECTIN1 CALML5 CAPNS2 SPRR3 SFN NECTIN4 SPRR1A RAET1L TP63 PAX9
NMU SERPINB2 SERPINB10 FOXN1 TMPRSS11A AQP3 KRT4 GJB6 KRT6A A2ML1 GBP6 LY6D PLEKHN1 PGLYRP4 SACK1C TNS4 PAX1 CAPN14 TMPRSS11B FAT2 RHOV TMPRSS11E COL17A1 KRT6B CARD14
ZNF750 FGFBP1 S100A3 UPK1A SERPINB13 KRT6C HOXA1 DLK2 KRT16 LYPD3 OXGR1 CLCA2 TACSTD2 CYP11A1 CALML3-AS1 KRT13 GPR87 SCNN1B GALNT14 ADH7 DSG3 KRT17
